Organism: Homo sapiens
Source: DisGeNET, curated associations
Class: Finding

Associated genes (4):
- CTLA4 (cytotoxic T-lymphocyte associated protein 4): score 0.30; GENOMICS_ENGLAND; 1 papers
- NFKB2 (nuclear factor kappa B subunit 2): score 0.30; GENOMICS_ENGLAND; 1 papers
- BLOC1S6 (biogenesis of lysosomal organelles complex 1 subunit 6): score 0.30; GENOMICS_ENGLAND; 1 papers
- CARD14 (caspase recruitment domain family member 14): score 0.30; GENOMICS_ENGLAND; 1 papers

Disease: Immune dysregulation
UMLS: C1844666
